# axial hypoblast

Organism: Danio rerio
Source: FishEnrichr library Anatomy GeneRIF Predicted zscore
Set type: genes predicted for the term from their co-expression with genes already linked to it

Genes (60):
akap12b alcamb amotl2a apela bmp2b ccnd1 cdx4 chrd crabp2b ctcf cyp26a1 ddx27 ddx39ab dld dvl2 etv4 fbl fgf3 fgf8a fgfr1a foxa2 foxa3 foxi1 frem1b fzd7b
gpc4 gsc hdac1 her1 her7 her8a hes3 irx7 lama1 lamb1a metap2b msgn1 nom1 noto pou5f3 rac1a rbmx sae1 sall4 sfrp1a smarca4a smo snai1a stm tbx16
tbxta tdgf1 tp53 vangl2 vox vrtn wls wnt5b wnt8-2 yap1
